GO term: regulation of stem cell population maintenance
Species: Gallus gallus
Database: Gene Ontology annotations
Description: Any process that modulates the frequency, rate or extent of stem cell population maintenance.
Identifier: GO:2000036
Parent terms: is a regulation of developmental process; is a regulation of multicellular organismal process
Regulates: regulates stem cell population maintenance
Child terms with annotated genes: negative regulation of stem cell population maintenance (3); positive regulation of stem cell population maintenance (6); regulation of somatic stem cell population maintenance (1)
Aspect: biological process
Evidence codes: IEA electronic annotation

Genes annotated directly (3):
- CNOT1 (CCR4-NOT transcription complex subunit 1): involved in, IEA
- CNOT2 (CCR4-NOT transcription complex subunit 2): involved in, IEA
- WDR43 (WD repeat domain 43): involved in, IEA

Further genes annotated to more specific terms (10):
- WNT9B (Wnt family member 9B)
- NANOG (Nanog homeobox)
- TAF5L (TATA-box binding protein associated factor 5 like)
- PRDM14 (PR/SET domain 14)
- DSG2 (desmoglein 2)
- LOXL2 (lysyl oxidase like 2)
- BCLAF3 (BCLAF1 and THRAP3 family member 3)
- REST (RE1 silencing transcription factor)
- ZNF706 (zinc finger protein 706)
- Pou5f3 (POU domain class 5 transcription factor 3)
